protein phosphatase binding
Caenorhabditis elegans, Gene Ontology annotations

Binding to a protein phosphatase.

Identifier: GO:0019903
Parent terms: is a phosphatase binding
Child terms with annotated genes: protein phosphatase 1 binding (7); protein phosphatase 2B binding (2); protein phosphatase 2A binding (5); protein phosphatase 5 binding (1)
Aspect: molecular function
Evidence codes: IBA biological aspect of ancestor; IEA electronic annotation; IPI physical interaction

Genes annotated directly (5):
- fem-1 (Sex-determining protein fem-1): enables, IPI with fem-2 PMID:23760267
- fem-3 (Sex-determination protein fem-3): enables, IPI with fem-2 PMID:23760267
- mei-1 (Meiotic spindle formation protein mei-1): enables, IPI with pph-4.1 PMID:19087961
- rpm-1 (E3 ubiquitin-protein ligase rpm-1): enables, IPI with ppm-2 PMID:24810406
- saps-1 (Serine/threonine-protein phosphatase 6 regulatory subunit): enables, IPI with pph-6 PMID:20040490; IEA

Genes annotated directly: enables, IBA (4):
wrm-1, hmp-2, bar-1, mtm-9

Further genes annotated to more specific terms (15):
- arrd-17 (Arrestin domain-containing protein 17)
- B0464.9 (putative protein phosphatase methylesterase 1)
- C07H6.2 (E3 ubiquitin-protein ligase PPP1R11)
- CC8.2 (Protein phosphatase 1 regulatory subunit)
- H18N23.2 (Protein phosphatase 1 regulatory subunit)
- hsp-90 (Heat shock protein 90)
- K10H10.7 (Protein phosphatase 1 regulatory subunit 11)
- lab-1 (Long arms of the bivalent protein 1)
- lem-4 (Ankyrin repeat and LEM domain-containing protein 2 homolog)
- rcan-1 (Calcipressin-like protein)
- rsa-1 (Serine/threonine-protein phosphatase 2A regulatory subunit rsa-1)
- smg-2 (Regulator of nonsense transcripts 1)
- smg-5 (PIN domain-containing protein)
- T01D1.3 (BPTI/Kunitz inhibitor domain-containing protein)
- ZK945.8 (PPP1R11/YPI1 family protein)
